Organism: Homo sapiens
Source: Enrichr library PhenGenI Association 2021
Set type: genes mapped to variants associated with a trait
Resource: https://www.ncbi.nlm.nih.gov/gap/phegeni

Genes (183):
LINC00598 PLAU CHL1 WNT4 SLC7A11 RPL36AP24 RPL7P47 BRAP NXT1 HMGB1P18 RAB9BP1 TOX2 CD163L1 IKZF2 SBF1P1 RBFOX1 PBX2P1 RNA5SP326 HECTD4 TMEM225 IFTAP LOC730100 PTP4A1P4 NKD1 NTRK3
PLEK HS3ST3B1 SLC30A8 GTSCR1 CTNND2 CBLN4 LIPC LINC00290 KCNC2 TMEM114 HNRNPA1P60 MRGPRF-AS1 RNF32-DT COL1A2 LINC00548 C16orf82 PMCH CDIP1 NXPH1 SLC39A11 ST6GALNAC3 DNAJC5 CDV3 VTI1A EEPD1
RNA5SP478 TPD52L2 EDIL3 EEF1DP3 XYLT1 LINC00861 FAT3 FGFR3P1 MIR5705 CELF2 RPS17P15 SILC1 ADAMTS9 RGS5 MIR4458 RAC1P6 SEMA5A CBLN2 GAPDHP60 LOC101927043 MCM3 TMEM248P1 ARRDC4 SLC25A6P5 CTNNA3
IGF1 OVCH2 FBXO48 SLC46A3 FNBP1P2 AGER ITPR1 TTC21B RNU6-53P BFSP2-AS1 DCLK1 LINC01377 LOC100128993 ZNF555 NUDT12 LOC101927120 LOC101929475 ALKBH5 ZNF556 MIR4418 PTCRA RPS12P25 MIR4532 RPS26P51 MYO15A
SRRM1P1 BET1 CPN1 VCL LOC101928404 CCAT1 DSTNP5 LINC01363 RNA5SP309 TMEM68 KCNN3 RPL7AP56 STK33 RABL3 PEX39 ATP8A2 ADH5P2 AP3D1 PNPLA3 NUP37 NPIPA7 PRNT RPS2P25 CCDC91 PTHLH
RBM48P1 OTUD7B FAM169BP HSPD1P19 HSPE1P12 SHH RNA5SP173 ICOS EYA4 MAPKAPK5P1 MIR8081 CNN2P6 LINC01115 TRIB1 YBX3 DNMBP-AS1 SLC9A9 ATXN7L3B R3HDM2P1 LOC101060385 CDH13 ARHGAP22 BRD7 DDX10P1 CHST2
NALCN-AS1 PCOLCE2 RPS6P12 RASEF FOXO3 B3GAT2 GALNT13 OCIAD2P1 NMNAT2 ITGB2 RPL12P4 LOC727993 EYA1 COX6B1P4 TFEC LOC101929231 CCDC102B PBX2 STC2 TPM4P1 GSE1 MIR548H4 C16orf96 TTLL7 HSPE1P16
DHFRP2 PTPRK MTHFS ETV6 RPL7L1 ELL2P2 SLC25A51P3 NKX2-5

Set: Alanine Transaminase
